phosphatidylinositol 3-kinase complex, class ia
Homo sapiens, Harmonizome dataset GO Cellular Component Annotations 2015

A class I phosphatidylinositol 3-kinase complex that possesses 1-phosphatidylinositol-4-phosphate 3-kinase activity; comprises a catalytic class IA phosphoinositide 3-kinase (PI3K) subunit and an associated SH2 domain-containing regulatory subunit that is a member of a family of related proteins often called p85 proteins. Through the interaction with the SH2-containing adaptor subunits, Class IA PI3K catalytic subunits are linked to tyrosine kinase signaling pathways. (Gene Ontology, GO_0005943)

Link: http://amigo.geneontology.org/amigo/term/GO:0005943
Set type: cellular component

Genes (2):
- PIK3CA (phosphatidylinositol-4,5-bisphosphate 3-kinase catalytic subunit alpha)
- PIK3R1 (phosphoinositide-3-kinase regulatory subunit 1)
